Set: PECAPJ34CLONEC12 UPPER AERODIGESTIVE TRACT
Species: Homo sapiens
Database: Enrichr library Cancer Cell Line Encyclopedia
Set type: genes highly expressed in a cancer cell line relative to other lines
Resource: https://portals.broadinstitute.org/ccle/home

Genes (99):
PPP4R4, KRT5, DRC11, LYLDT1, KRT14, FOXE1, NKX2-8, KRT4, ZNF750, SLC35G3, SPRR1A, CREG2, GSDMC, FBXO36, CLDN8, DUOX2, CERS3, CALML3, NR2E1, EIF1AD, BNC1, HOMEZ, ZNF410, APOBEC3A, TSBP1,
NRG4, FZD10, KHDC1L, FAT2, IL36RN, LOC100287765, EFHD2, KLK5, GJB6, SPRR2A, CFAP251, ZNF503-AS1, LRAT, FIBP, SPMAP1, PKP1, ARSI, SERPINB4, SDK2, TMPRSS11D, LOC100507516, TGM1, FETUB, HSPB3, SLC39A2,
KCNK10, ECM2, RYR1, WNT4, LOC100287558, STYX, CDKL1, NEFM, CCNK, NOS1, CYP7B1, GBP6, SACK1C, SACK1F, HES5, BRMS1, KRT6C, SOX15, KLK10, SPRR3, FABP4, AMDHD1, LY6D, TCHH, FAU,
ETV7, KRT31, CCDC38, STARD5, IL1RN, SERPINB13, DUOX1, TP63, PCNX3, COXFA4L2, SF3B2, TP53AIP1, CCDC85C, RAD51B, SERPINB3, KRT6B, IL36G, THBD, SPRR1B, HAS3, CLCA2, HNRNPL, KRT6A, LOC100506714
